H2BC5 (Homo sapiens): relations recorded in MSigDB transcription factor motif sets

H2BC5 has its expression controlled by DDIT3; FOXA1; GFI1.